Gene set: bullous pemphigoid
Species: Homo sapiens
Database: Harmonizome dataset DISEASES Text-mining Gene-Disease Association Evidence Scores
Description: An autoimmune disease of skin and connective tissue characterized by large blisters. (Human Disease Ontology, DOID_8506)
Set type: disease
Association: gene-disease associations from automated text-mining of biomedical literature
Measurement: association by text-mining

Genes (128):
COL17A1, COL7A1, DSG3, DST, CD79A, DSG1, DSP, PPL, EVPL, ITGA6, MACF1, SRRM1, FN1, A2ML1, ITGB4, TMIGD2, LAMA3, LAMB2, LAMC2, IVL, LAMB3, FLG, PLG, NID1, SYNE3,
NCKIPSD, HLA-DRB1, CCL26, HOXC8, CD4, LAMC1, IL5, LAMB4, C3, BHLHE23, CD44, DSC1, RNASE3, PITPNB, CFP, LPP, MED10, DSC3, ELANE, KRT14, MMP9, DHODH, C5AR1, CD200, RAB12,
TNFRSF1B, COL4A3, TNFSF13B, SEC23A, KIF27, DSC2, CDSN, HSPG2, FCER2, F8, KRT13, GSTA3, GSTA2, GSTA4, GSTA1, FCGRT, KITLG, ITGA3, PKP3, PRLH, CCL17, IL2RA, CMA1, ICAM1, NISCH,
HLA-C, F3, GOSR2, HLA-DQB1, AHNAK, IL1A, CD40, CCL13, CERT1, TPMT, PLAU, FRK, SEBOX, IGKV1D-42, VCL, WARS1, SELE, TGFB1, CXCL8, HDAC4, CCL18, CD40LG, NID2, CTBS, GPR135,
LIM2, TGM3, HLA-DQB3, JUP, FCGR2B, CFH, IL13, IL10, TSPO, FOXP3, CMKLR1, IL1B, TIMP2, PEG3, IL2, PCDH8, MIF, COL4A2, PSAT1, MMP10, F2, TIMP1, IGH, CD22, CKAP5,
CD1B, ZNF436, SERPINF2
